# hemocyte development

Organism: Drosophila melanogaster
Source: Gene Ontology annotations
Aspect: biological process
Evidence codes: IMP mutant phenotype; NAS non-traceable author statement; TAS traceable author statement

The process whose specific outcome is the progression of the hemocyte over time, from its formation to the mature structure. Hemocytes are blood cells associated with a hemocoel (the cavity containing most of the major organs of the arthropod body) which are involved in defense and clotting of hemolymph, but not involved in transport of oxygen.

Genes annotated directly (7):
- dpp (decapentaplegic): involved in, IMP PMID:18815369
- Dronc (Death regulator Nedd2-like caspase): involved in, IMP PMID:15572131
- gcm (glial cells missing): involved in, NAS PMID:11105896; TAS PMID:11798069
- Rac1 (Rac1): involved in, IMP PMID:17166923
- RhoL (Rho-like): involved in, IMP PMID:9197407
- srp (serpent): involved in, IMP PMID:15699212; IMP PMID:18344972
- zfh1 (Zn finger homeodomain 1): involved in, IMP PMID:18815369

Identifier: GO:0007516
Synonyms: arthropod blood cell development
Parent terms: is a hemopoiesis; part of hemocyte differentiation
